Organism: Pristionchus pacificus
Source: WormBase development annotations

Genes expressed at this stage (1):
- Ppa-obi-1: WBPaper00045871

Life stage: L4
The fourth stage larva of nematodes.
Identifier: WBls:0000109
Synonyms: L4 larva nematode
Parent terms: is a occurrent; is a nematode larval stage
